Kinase: LYN (LYN proto-oncogene, Src family tyrosine kinase)
Species: Homo sapiens
Database: KEA3, BioGRID 2021 library
Content: binding partners from BioGRID

Interacting proteins (252):
ABCE1, ACSL3, ADAM15, ADAM22, ANGPT2, ANKRD54, ANLN, AR, ARGLU1, ARHGAP19, ARNT, ATG16L1, ATG7, BANK1, BCAR1, BLNK, BMPR1A, BTK, CBL, CBLC, CBX6, CCAR1, CCDC8, CCNL2, CCP110,
CD19, CD22, CD24, CD36, CD72, CDC37, CDH23, CDK1, CDK2, CDK4, CDKN1B, CENPV, CEP43, CEP97, CFAP298, CFAP91, CHERP, CNOT10, COASY, CPT1A, CREBBP, CSF1R, CSF2RB, CSF3R, CSNK2A1,
CSNK2A3, CSNK2B, CTLA4, CYP4V2, DCPS, DDX21, DDX23, DDX39B, DENND2C, DNA2, DOK1, DSG1, DSP, DTL, DTX3, DUOXA1, DUSP4, DVL2, DYNLT1, E2F6, EFTUD2, EGFR, ELAVL1, EMC1, EPOR,
ERBB2, ERBB3, ERBB4, ERH, ERO1A, EVL, FASLG, FBXO28, FCAR, FCGR2A, FCGR2B, FGFR2, FGR, FLT3, FRS2, FSD1L, GAB1, GAB2, GAB3, GP1BA, GP1BB, GP6, GTPBP3, HBS1L, HCK,
HCLS1, HDGFL3, HEXIM1, HNRNPK, HOXB5, HOXC4, HRAS, HSP90AA1, HSP90AB1, HSP90AB3P, HSP90B1, HTR2A, IGHA1, IKBKG, IL1B, IL1R1, INPP5D, JAK2, KHDRBS1, KHDRBS2, KIF14, KIF20A, KIF23, KIT, KLC2,
KRAS, KYNU, LAMP2, LARP7, LCP2, LIMA1, LNP1, LRRIQ3, LYN, MAIP1, MAPK3, MCL1, MED9, MET, MME, MUC1, MYH9, MYRF-AS1, NDFIP2, NEDD9, NFYB, NKAPL, NMT1, NR2C2, NRAS,
NTRK1, NUPR1, OCLN, OSBPL11, PAG1, PAK1, PAN2, PDE4A, PDE4D, PECAM1, PIK3AP1, PIK3CG, PIK3R3, PLAUR, PLCG2, PLEKHA4, PLEKHH2, PPP1R15A, PPP1R8, PRAM1, PRKCB, PRKDC, PRMT1, PRPF4, PRPF8,
PRUNE2, PTK2, PTK2B, PTPN6, PTPRC, RASSF8, RBM11, RDX, RGS16, RIMS2, RNF123, RNF138, RNF180, RPL10, RPS6KB1, RPS6KB2, SCG3, SCIMP, SF3A1, SF3A2, SF3A3, SH2D1A, SH2D3C, SH2D4A, SH3KBP1,
SHC1, SKAP1, SKAP2, SLC12A4, SLC22A16, SLC25A41, SLITRK4, SPESP1, SRC, SRRM2, STAT3, SVIL, SYK, TADA2A, TEC, TFCP2, TFDP3, TGDS, THRAP3, TMEM17, TMEM185A, TMX1, TNF, TNFSF12, TNK2,
TP53, TPP2, TPTE2, TRAT1, TRIM25, TRIM28, TRIM55, TRIM63, TRPV4, TSNAX, TTYH3, TUBB4A, TYK2, TYW1, UGP2, UHRF2, ULK1, UNC119, USP14, VIRMA, VPS13A, YAP1, YEATS4, ZCCHC7, ZNF189,
ZNF423, ZNF577
